# PMC7644757-41598 2020 76203 MOESM12 ESM.docx-2-HINFP HINFP

Organism: Homo sapiens
Source: Enrichr library Rummagene transcription factors
Set type: gene sets mined from supplementary tables of open-access papers
Resource: https://rummagene.com/

Genes (320):
BORCS8-MEF2B, HIRA, HIVEP3, HJURP, HMBOX1, HMGA1, HMGB1, HMGB2, HMGN1, HMGN3, HNF1A, HNF1B, HNF4A, HNF4G, HNRNPC, HNRNPCL1, HNRNPCL2, HNRNPCL4, HNRNPH1, HNRNPK, HNRNPL, HNRNPLL, HNRNPUL1, HOXA11, HOXA13,
HOXA4, HOXA5, HOXA6, HOXA9, HOXB1, HOXB13, HOXB2, HOXB4, HOXB5, HOXB6, HOXB7, HOXB8, HOXC11, HOXC13, HOXC5, HOXC8, HOXC9, HOXD1, HOXD11, HOXD13, HOXD4, HOXD9, HSF1, ICE1, ICE2,
ID1, ID2, ID3, ID4, IGF1, IKZF1, IKZF5, ILF3, ING2, ING5, INO80, INSR, INTS12, INTS13, INTS3, IRF1, IRF2, IRF3, IRF4, IRF5, IRF8, IRF9, IRX2, IRX5, ISL1,
ISL2, JARID2, JAZF1, JDP2, JMJD1C, JMJD6, JUN, JUNB, JUND, KAT2A, KAT2B, KAT5, KAT7, KAT8, KCMF1, KDM1A, KDM2B, KDM3A, KDM3B, KDM4A, KDM4C, KDM5A, KDM5B, KDM5C, KDM5D,
KDM6A, KDM6B, KLF1, KLF11, KLF13, KLF15, KLF4, KLF5, KLF6, KMT2A, KMT2B, KMT2C, KMT2D, L3MBTL2, L3MBTL3, LARP7, LCOR, LCORL, LDB1, LEF1, LEO1, LHX2, LHX4, LHX5, LHX6,
LIG4, LIN9, LMNA, LMNB1, LMO1, LMO2, LMO3, LMTK3, LRIF1, LRWD1, LYL1, MAF, MAF1, MAFB, MAFF, MAFG, MAFK, MAML1, MAML3, MAP1LC3B, MAP1LC3B2, MAP2K1, MAPK1, MAPK14, MAX,
MAZ, MBD2, MBD3, MBD3L2, MBD3L2B, MBD3L3, MBD3L4, MBD3L5, MBD4, MCM2, MCM3, MCRS1, MDM2, MECOM, MECP2, MED1, MED12, MED25, MED26, MEF2A, MEF2B, MEF2C, MEIS1, MEN1, MEOX2,
MEPCE, METTL14, METTL3, MIF, MITF, MIXL1, MLLT1, MLLT3, MLXIP, MORC2, MPHOSPH8, MRE11, MSC, MTA2, MTA3, MTF1, MTHFD1, MTOR, MXD3, MXI1, MYB, MYBL1, MYBL2, MYCN, MYF5,
MYF6, MYH11, MYNN, MYOCD, MYOD1, MYOG, NAB2, NANOG, NANOGP1, NANOGP8, NCAPG, NCAPG2, NCAPH2, NCOA1, NCOA2, NCOA3, NCOA4, NCOR1, NCOR2, NELFA, NELFE, NETO2, NEUROD1, NEUROD2, NFAT5,
NFATC1, NFATC2, NFE2, NFE2L1, NFE2L2, NFE2L3, NFIB, NFIC, NFKB1, NFKB2, NFKBIA, NFYA, NFYB, NFYC, NHLH1, NIPBL, NKX2-1, NKX2-3, NKX2-5, NKX2-8, NKX3-1, NKX6-1, NLRP2, NLRP7, NME1-NME2,
NME2, NME2P1, NONO, NOS2, NOTCH1, NOTCH3, NPAT, NR1D1, NR1H2, NR1H3, NR1H4, NR1I2, NR2C2, NR2E3, NR2F1, NR2F2, NR2F6, NR3C1, NR3C2, NR4A1, NR4A2, NR5A1, NR5A2, NRF1, NUP153,
NUP98, NUTM1, NXF1, OGA, OGT, ONECUT2, ORC1, ORC2, OTX2, OVOL2, PADI2, PAF1, PALB2, PARK7, PARP1, PAX5, PAX6, PAX7, PAX8, PBX1, PBX2, PBX3, PBX4, PBXIP1, PCBP1,
PCBP2, PCF11, PCGF1, PCGF2, PCGF5, PCGF6, PDX1, PGBD5, PGR, PHC1, PHF2, PHF6, PHF8, PHIP, PHOX2B, PIAS1, PIAS4, PITX1, PITX3, PLAG1

Study: PMC7644757
